Organism: Macaca mulatta
Source: Gene Ontology annotations
Aspect: biological process
Evidence codes: IEA electronic annotation

Genes annotated directly (1):
- BCO2 (beta-carotene oxygenase 2): involved in, IEA

Further genes annotated to more specific terms (1):
BCO1

GO term: carotene metabolic process
The chemical reactions and pathways involving carotenes, hydrocarbon carotenoids.
Identifier: GO:0016119
Synonyms: carotene metabolism
Parent terms: is a terpene metabolic process
Child terms with annotated genes: carotene catabolic process (2)
